Organism: Rattus norvegicus
Source: Rat Genome Database Pathway Ontology annotations
Evidence codes: IEA electronic annotation; ISO sequence orthology

Genes annotated directly (1):
- Slc17a5 (solute carrier family 17 member 5): ISO from SMPDB

Genes annotated directly: IEA from KEGG (31):
- Chi3l1 (chitinase 3 like 1)
- Chia (chitinase, acidic)
- Cmah (cytidine monophospho-N-acetylneuraminic acid hydroxylase)
- Cyb5r1 (cytochrome b5 reductase 1)
- Cyb5r2 (cytochrome b5 reductase 2)
- Cyb5r3 (cytochrome b5 reductase 3)
- Fcsk (fucose kinase)
- Fpgt (fucose-1-phosphate guanylyltransferase)
- Gale (UDP-galactose-4-epimerase)
- Galk1 (galactokinase 1)
- Galk2 (galactokinase 2)
- Galt (galactose-1-phosphate uridylyltransferase)
- Gck (glucokinase)
- Gfpt2 (glutamine-fructose-6-phosphate transaminase 2)
- Gfus (GDP-L-fucose synthase)
- Gmds (GDP-mannose 4, 6-dehydratase)
- Gmppa (GDP-mannose pyrophosphorylase A)
- Gmppb (GDP-mannose pyrophosphorylase B)
- Gnpda2 (glucosamine-6-phosphate deaminase 2)
- Gpi (glucose-6-phosphate isomerase)
- Hexb (hexosaminidase subunit beta)
- Hk2 (hexokinase 2)
- Hk3 (hexokinase 3)
- Mpi (mannose phosphate isomerase)
- Pgm1 (phosphoglucomutase 1)
- Pmm1 (phosphomannomutase 1)
- Pmm2 (phosphomannomutase 2)
- Uap1l1 (UDP-N-acetylglucosamine pyrophosphorylase 1 like 1)
- Ugdh (UDP-glucose 6-dehydrogenase)
- Ugp2 (UDP-glucose pyrophosphorylase 2)
- Uxs1 (UDP-glucuronate decarboxylase 1)

Genes annotated directly: IEA from KEGG; ISO from SMPDB (16):
- Hk1 (hexokinase 1)
- Gnpda1 (glucosamine-6-phosphate deaminase 1)
- Gne (glucosamine (UDP-N-acetyl)-2-epimerase/N-acetylmannosamine kinase)
- Chit1 (chitinase 1)
- Uap1 (UDP-N-acetylglucosamine pyrophosphorylase 1)
- Pgm3 (phosphoglucomutase 3)
- Gfpt1 (glutamine fructose-6-phosphate transaminase 1)
- Renbp (renin binding protein)
- Gnpnat1 (glucosamine-phosphate N-acetyltransferase 1)
- Cmas (cytidine monophosphate N-acetylneuraminic acid synthetase)
- Npl (N-acetylneuraminate pyruvate lyase)
- Nagk (N-acetylglucosamine kinase)
- Nans (N-acetylneuraminate synthase)
- Amdhd2 (amidohydrolase domain containing 2)
- Nanp (N-acetylneuraminic acid phosphatase)
- Hexa (hexosaminidase subunit alpha)

Further genes annotated to more specific terms (2):
Oga Ogt

Pathway: amino sugar metabolic pathway
Those metabolic reactions involved in the synthesis, utilization and/or degradation of amino sugars. An amino sugar has an amino group substituent in place of a hydroxyl group. Amino sugars are important constituents of a variety of polysaccharides and glycoproteins.
Identifier: PW:0000152
Parent terms: is a carbohydrate metabolic pathway
Child terms with annotated genes: hexosamine metabolic pathway (7)
